Compound: PD089887
Species: Homo sapiens
Database: Probes & Drugs

Targets (4):
- DRD1 (dopamine receptor D1): biochemical pActivity 4.96
- DRD2 (dopamine receptor D2): cellular pActivity 6.06
- DRD3 (dopamine receptor D3): cellular pActivity 5.82
- DRD4 (dopamine receptor D4): cellular pActivity 7.18
